Phenotype: increased podocyte apoptosis
Species: Mus musculus
Database: Mouse Genome Informatics, Mammalian Phenotype annotations of single-gene genotypes
Description: increase in the number of podocytes undergoing programmed cell death; podocyte apoptosis is an early step in the pathophysiological progression to proteinuria and glomerulosclerosis
Identifier: MP:0011282
Synonyms: increased glomerular epithelial cell apoptosis; increased visceral epithelial cell apoptosis
Parent terms: is a increased kidney apoptosis

Genes whose perturbation gives this phenotype (2):
- Ccni (cyclin I): Ccni<tm1Jro>/Ccni<tm1Jro> PMID:16847066
- Tnfaip2 (tumor necrosis factor, alpha-induced protein 2): Tnfaip2<tm1.1Ohno>/Tnfaip2<tm1.1Ohno> PMID:33722931
